GO term: fatty-acyl-CoA transport
Species: Arabidopsis thaliana
Database: Gene Ontology annotations
Description: The directed movement of fatty acyl coenzyme A into, out of or within a cell, or between cells, by means of some agent such as a transporter or pore. Fatty acyl coenzyme A is an acyl group linked to 3'-phosphoadenosine-(5')diphospho(4')pantatheine (coenzyme A).
Identifier: GO:0015916
Synonyms: fatty acyl CoA transport; fatty acyl coenzyme A transport; fatty acyl-CoA transport
Parent terms: is a organophosphate ester transport; is a nucleobase-containing compound transport; is a thioester transport
Aspect: biological process
Evidence codes: IMP mutant phenotype

Genes annotated directly (1):
- ABCD1 (peroxisomal ABC transporter 1): acts upstream of or within, IMP PMID:12065405
